Phenotype: Humeral pseudarthrosis
Species: Homo sapiens
Database: Human Phenotype Ontology gene annotations
Identifier: HP:0003879
Synonyms: False joint (long bone in upper arm)
Parent terms: is a Abnormal humerus morphology

Genes with this phenotype in their diseases (1):
- SRCAP (Snf2 related CREBBP activator protein): Floating-Harbor syndrome (ORPHA:2044, occasional)
